# future hindbrain neural crest

Organism: Mus musculus
Source: Alliance of Genome Resources curated wild-type expression
Aspect: anatomical structure

Genes expressed here (13):
- Adh7 (alcohol dehydrogenase 7 (class IV), mu or sigma polypeptide): (TS12, RNA in situ) PMID:8621625
- Hoxa1 (homeobox A1): (TS12, RNA in situ) PMID:21940751
- Sox10 (SRY (sex determining region Y)-box 10): (TS14, RNA in situ) PMID:12086465; (TS13, RNA in situ) PMID:12086465
- Arid5b (AT-rich interaction domain 5B): (TS12, RNA in situ) PMID:11404092
- Msx1 (msh homeobox 1): (TS13, RNA in situ) PMID:9142497; (TS12, RNA in situ) PMID:9142497
- Sox9 (SRY (sex determining region Y)-box 9): (TS12, RNA in situ) PMID:11668602
- Gpc4 (glypican 4): (TS12, RNA in situ) PMID:15830372
- Pdgfra (platelet derived growth factor receptor, alpha polypeptide): (TS13, immunohistochemistry) PMID:9199674
- Nrp2 (neuropilin 2): (TS14, RNA in situ) PMID:17443771
- Foxd3 (forkhead box D3): (TS13, RNA in situ) PMID:9767163
- Pbx1 (pre B cell leukemia homeobox 1): (TS14, immunohistochemistry) PMID:18849531
- Snai1 (snail family zinc finger 1): (TS13, RNA in situ) PMID:15155580
- Msx2 (msh homeobox 2): (TS12, RNA in situ) PMID:11668602

Further genes annotated to more specific terms (7):
Crabp1, Itga4, Nedd9, Nab2, Olfm1, Mafb, Crabp2

Identifier: EMAPA:16156
Parent terms: is a future brain neural crest; part of future hindbrain; part of future hindbrain neural fold
Child terms with annotated genes: anterior pro-rhombomere neural crest (2); posterior pro-rhombomere neural crest (1); future hindbrain posterior to rhombomere 5 neural crest (3); rhombomere neural crest (7)
